Gene list: TG(20:3(5Z,8Z,11Z)/20:3n6/20:3(5Z,8Z,11Z))
Species: Homo sapiens
Database: Harmonizome dataset HMDB Metabolites of Enzymes
Link: http://www.hmdb.ca/metabolites/HMDB51193
Set type: metabolite
Association: protein-metabolite associations by manual literature curation
Measurement: association by literature curation

Genes (34):
- MOGAT2 (monoacylglycerol O-acyltransferase 2)
- LIPG (lipase G, endothelial type)
- APOA4 (apolipoprotein A4)
- SLC27A1 (solute carrier family 27 member 1)
- P4HB (prolyl 4-hydroxylase subunit beta)
- LPL (lipoprotein lipase)
- PNLIPRP2 (pancreatic lipase related protein 2 (gene/pseudogene))
- PNLIPRP1 (pancreatic lipase related protein 1)
- MTTP (microsomal triglyceride transfer protein)
- CPT1A (carnitine palmitoyltransferase 1A)
- CETP (cholesteryl ester transfer protein)
- LIPE (lipase E, hormone sensitive type)
- DGAT2 (diacylglycerol O-acyltransferase 2)
- LIPA (lipase A, lysosomal acid type)
- DGAT1 (diacylglycerol O-acyltransferase 1)
- CES1 (carboxylesterase 1)
- APOC3 (apolipoprotein C3)
- PNLIP (pancreatic lipase)
- MGLL (monoglyceride lipase)
- CEL (carboxyl ester lipase)
- APOE (apolipoprotein E)
- MOGAT1 (monoacylglycerol O-acyltransferase 1)
- APOB (apolipoprotein B)
- PNPLA3 (patatin like domain 3, 1-acylglycerol-3-phosphate O-acyltransferase)
- PNPLA4 (patatin like domain 4, phospholipase and triacylglycerol lipase)
- APOA1 (apolipoprotein A1)
- CPT1B (carnitine palmitoyltransferase 1B)
- CPT2 (carnitine palmitoyltransferase 2)
- APOA5 (apolipoprotein A5)
- PLB1 (phospholipase B1)
- CD36 (CD36 molecule (CD36 blood group))
- LIPC (lipase C, hepatic type)
- LIPF (lipase F, gastric type)
- MOGAT3 (monoacylglycerol O-acyltransferase 3)
